Organism: Homo sapiens
Source: DisGeNET, curated associations
Class: Finding

Associated genes (4):
- L1CAM (L1 cell adhesion molecule): score 0.30; CTD; 1 papers
- SOD1 (superoxide dismutase 1): score 0.30; CTD; 1 papers
- MSL3 (MSL complex subunit 3): score 0.30; CTD; 1 papers
- TTC19 (tetratricopeptide repeat domain 19): score 0.30; CTD; 1 papers

Disease: Gait, Festinating
UMLS: C0231694
